Organism: Homo sapiens
Source: GeneSigDB
Tissue: Lymphatic Endothelial Cells
Study organism: Human
Platform: affy_U133A
Source paper: PMID 19965622, TableS2a1

Genes (56):
ACAA1, AP2S1, ARL3, ATP5MF, ATP5PD, AURKAIP1, CCT7, CDC42BPA, CDK4, COL6A1, COPS6, COX5B, DDX56, DIMT1, EDF1, EIF3G, EIF3K, ETFB, HAUS7, HSPA9, KRT18, LAMTOR5, MRPS12, MRPS7, NAA10,
NBEAL1, NDUFA2, NDUFA7, NDUFA8, NDUFB11, NDUFB2, NDUFB7, NDUFB8, NDUFS5, NDUFS7, NDUFV1, NFAT5, NOP56, NSDHL, PLAAT4, PMVK, POP5, PQBP1, PSMC5, RBFOX2, RPS19, RPS21, RRBP1, SPEN, SSR2,
STK38, STOML2, TPR, TRIAP1, UXT, VAMP5

Signature: LymphaticEndothelialCells_Norrmen09_56genes
Table S2. Classification of genes differentially expressed in intestinal LECs (iLECs) versus dermal LECs (dLECs); Genes upregulated in iLECs
